# STAT1 (signal transducer and activator of transcription 1)

Organism: Homo sapiens
Source: ChEA3 tissue library, innate immunity
Content: genes co-expressed with the factor in samples of this tissue

Co-expressed genes (300):
LAP3, TAP1, PARP9, STAT2, RP11-686D22.10, DTX3L, TRIM22, TAP2, SAMD9L, IFI44L, UBE2L6, TNFSF10, TRANK1, E2F3P1, EPSTI1, OAS2, MX1, PARP14, GVINP1, VRK2, CD38, NMI, OAS1, XAF1, BTN3A3,
FYTTD1, SLC37A1, SLFN12, USP25, IFI16, OAS3, ARHGEF3, RNF213, SP100, RAB29, TLR7, NT5C3A, SP110, XRN1, B2M, STX17, THAP12P7, PDE7A, RMC1, WARS1, ADAR, C21orf91, JAK2, EIF2AK2, DDX60,
JADE2, SRGAP2, TASL, IFIT3, SAMD9, TRAFD1, USP18, CERS6, GBP5, GUCY1A1, POLK, ATP11C, USP15, HLA-E, CLIC5, CLEC2D, CALHM6, RP11-717K11.2, NOC3L, RUBCN, EXOSC9, IRF2, ANKRD22, TANK, PSMA2,
PSME2, IFI27, IFIT5, RP11-686D22.7, XPNPEP1, PSMB9, PSMB8, C5orf22, NUDCD1, OR52N4, APOL6, RNF144B, PCGF5, STAMBPL1, PLAAT4, CALCOCO2, TNFSF13B, MICB, RTCB, PSMA4, DDX59, GBP4, TMEM268, MACC1, IKZF2,
MOB1A, PARP11, RP11-189G24.2, FBXO6, ZNFX1, NLRC5, GOSR2, CMPK2, RP4-641G12.3, STAT3, CCR7, RP11-1036E20.7, SHOC2, P2RY10, SLFN5, INTS12, CASP10, XXBAC-BPG246D15.9, IFITM1, IFIH1, TGS1, C3orf38, TOX4, STEEP1, SCLT1,
TMEM131, RAB39A, SWT1, TNFSF18, APOL3, GTF3C3, COPB1, BAZ1A, AC067945.3, TFEC, LYN, PI4K2B, TOR1B, AC011816.1, VCPIP1, LMNB1, GBP1, DLAT, FBXO7, BRCA2, ARMH3, HLA-B, SMCHD1, TOMM20P2, EDEM1,
CRYBG1, ELF1, IL18RAP, HLA-C, HMGN4, IRF9, JADE3, SSTR3, POC5, IL12RB1, MS4A12, KCTD14, TMEM209, PSME1, CXCL10, IFIT2, PLSCR1, SLC38A5, ZNF92, RP11-75L1.2, TRIM14, LHFPL1, GMPR, DOP1A, HERC5,
GIMAP8, TRIM5, TAPBP, CASP7, TMEM135, CNDP2, AC007919.18, SERPINB9, BZW1P2, ERAP1, ATP6V0A2, DNAH12, TMEM87A, TUBAL3, EIF2S1, RHBDD1, NRIP1, ENDOD1, DNAJC5B, CMTR2, STK4, CLECL1, EAF2, CMTR1, PNRC2,
IRF1, ZDHHC4P1, PNOC, CYLD, SP140L, UEVLD, CYP2J2, TASOR2, UBE2D3, CTBP2P6, VAMP5, OR52P1, HESX1, NSUN3, MYOF, GPD2, GCNT2, PNPT1, TSPAN13, MX2, B3GNT2, IRAK4, RBBP9, TNFSF4, SHISA3,
TMCC3, MYL12A, IFIT1, RP11-27I1.4, TRIM38, BCL2L13, SMU1, NUP98, TMX1, LRRK2, GIMAP5, CD80, SEMA4D, NFE2L3, PIK3CG, POLR3C, ZNF230, ASB7, CARINH, CEACAM1, RP11-686D22.3, KDM6A, PTPRC, SLFN12L, KDM4D,
TRIM69, ZNF727, CGAS, HIGD1A, IFNLR1, GIMAP2, RP11-453E17.3, ST8SIA4, DUSP11, ACVR1C, SERPING1, AVEN, MYD88, RNF114, SETX, NCF1C, TBK1, IMPA1, MAT2B, KARS1, ENTPD5, ERAP2, CASP8, HSH2D, TMEM161B,
TTF2, SEC24A, ZNF107, RPL7P51, TINF2, LY75-CD302, ZDHHC13, GPR180, HLA-F, TRIM34, GPATCH1, GTF2H2C_2, CDKAL1, RPAP3, SPPL2A, SLC31A2, ANKRD33B, BCL2L14, GBP3, DUSP5, C1GALT1, SYNPO, MRGPRX2, NAA25, ANAPC10
